Organism: Mus musculus
Source: MSigDB 2026.2.Mm, Mammalian Phenotype Ontology

Members (157):
1700102P08Rik, 2510002D24Rik, 2700097O09Rik, 4833420G17Rik, AB124611, Actl7b, Adam26a, Adamts15, Adamts2, Adgrg2, Adipor2, Aff4, Ahr, Anxa1, Apom, Ar, Atat1, Atp2b1, Baz2a, Bmyc, Bpifa2, Btbd17, Calcb, Casc3, Ccdc157,
Cd300e, Cdk9, Cdkn1a, Cfap91, Cgnl1, Chst8, Cip2a, Clasp1, Creb3, Crybb3, Cst8, Cst9, Cul4a, Cxcr2, Dbndd2, Ecscr, Egfl8, Emsy, Eno4, Epha6, Fam227b, Fancl, Fbrsl1, Fgf9, Fkbp4,
Fndc3b, Foxg1, Foxi1, Fshr, Fyn, Gal3st1, Gas2l1, Gata2, Gbgt1, Gdap1, Ggnbp2, Ggt1, Ghr, Gkap1, Gm14496, Gnrhr, Gpr65, Gprc5b, Gpx1, Gt(ROSA)26Sor, Hexb, Hid1, Hmga1, Hmga2, Hsd17b3,
Hsf2, Ids, Il20rb, Itpr1, Katna1, Katnip, Kcnj3, Kcnk18, Kctd13, Kiss1r, Kit, Klhl1, Krt1, Lamtor1, Lgr4, Lhb, Lhcgr, Lrit3, Lrrc17, Map7, Mark2, Mfsd2a, Mlx, Mvk, Naa10,
Naa50, Nfe2l2, Nhlh2, Nos3, Nr0b2, Nr5a2, Paqr8, Parl, Pax8, Pck2, Pcnp, Pdik1l, Peli3, Phf19, Plekha8, Prkab1, Psap, Psma8, Qrich2, Ranbp2, Rbm22, Rgcc, Rln1, Rxfp1, Sacm1l,
Scart2, Sgpl1, Shfl, Slc22a5, Slc25a18, Slc6a14, Slco4c1, Slitrk1, Slitrk2, Sox30, Sox8, Spata22, Ssbp2, Sult1e1, Syce2, Tdrd12, Tdrp, Tmem106b, Tmem174, Tmprss2, Trex1, Tst, Ube2j2, Ubtf, Upk1a,
Vti1a, Xk, Zc3h4, Zfp236, Zfp398, Zfp558, Zmym3

Gene set: MP_ABNORMAL_EPIDIDYMIS_SIZE
anomaly in the size of the elongated structure connected to the posterior surface of the testis that transports, stores, and matures spermatozoa between testis and vas deferens
Exact source: MP:0004926
